Organism: Homo sapiens
Source: MSigDB 2026.2.Hs, GO molecular function

Members (19):
- LARP1 (La ribonucleoprotein 1, translational regulator)
- EIF1 (eukaryotic translation initiation factor 1)
- ERAL1 (Era like 12S mitochondrial rRNA chaperone 1)
- DENR (density regulated re-initiation and release factor)
- DDX3X (DEAD-box helicase 3 X-linked)
- G3BP1 (G3BP stress granule assembly factor 1)
- NPM1 (nucleophosmin 1)
- ABCE1 (ATP binding cassette subfamily E member 1)
- MTIF3 (mitochondrial translational initiation factor 3)
- EIF1B (eukaryotic translation initiation factor 1B)
- RBFA (ribosome binding factor A)
- DHX29 (DExH-box helicase 29)
- USP16 (ubiquitin specific peptidase 16)
- CPEB2 (cytoplasmic polyadenylation element binding protein 2)
- MCTS1 (MCTS1 re-initiation and release factor)
- NME1 (NME/NM23 nucleoside diphosphate kinase 1)
- UNG (uracil DNA glycosylase)
- PTCD3 (pentatricopeptide repeat domain 3)
- MTIF2 (mitochondrial translational initiation factor 2)

Gene set: GOMF_RIBOSOMAL_SMALL_SUBUNIT_BINDING
ribosomal small subunit binding
Exact source: GO:0043024
